Organism: Schizosaccharomyces pombe
Source: PomBase single-locus phenotype annotations

Genes whose perturbation gives this phenotype (6):
- mxr2 (peptide-methionine (R)-S-oxide reductase Mxr2): mxr2+ (wild_type, Overexpression, cell growth assay) PMID:23456650
- sdu1 (PPPDE peptidase family protein): mug67+ (wild_type, Overexpression, cell growth assay) PMID:24313451
- pdi3 (disulfide isomerase Pdi3): pdi3+ (wild_type, Overexpression, cell growth assay) PMID:20204527
- mpr1 (histidine-containing response regulator phosphotransferase Mpr1): mpr1+ (wild_type, Overexpression, cell growth assay) PMID:20563653
- pca1 (metacaspase Pca1): pca1+ (wild_type, Overexpression, cell growth assay) PMID:17898859
- rad9 (checkpoint clamp complex protein Rad9): rad9+ (wild_type, Overexpression, cell growth assay) PMID:17725619

Phenotype: resistance to sodium nitroprusside
An increased chemical resistance phenotype observed in the vegetative growth phase of the life cycle in which cells grow in the presence of a higher concentration of sodium nitroprusside than normal.
Identifier: FYPO:0003113
Synonyms: resistance to sodium nitroprusside during vegetative growth; resistant to sodium nitroprusside
Parent terms: is a increased resistance to chemical during vegetative growth
